Organism: Homo sapiens
Source: DISEASES (Jensen lab), knowledge channel; confidence from 1 to 5

Genes annotated directly (1):
- MECP2 (methyl-CpG binding protein 2): confidence 5, MedlinePlus

Term: severe congenital encephalopathy due to MECP2 mutation
A brain disease characterized by severe neonatal encephalopathy, developmental delay, and microcephaly that has material basis in hemizygous mutation in the MECP2 gene on chromosome Xq28.
Identifier: DOID:0111932
Synonyms: MECP2-related severe neonatal encephalopathy; neonatal severe encephalopathy; neonatal severe encephalopathy due to MECP2 mutation; neonatal severe encephalopathy due to MECP2 mutations; severe neonatal-onset encephalopathy with microcephaly
Parent terms: is a X-linked recessive disease; is a physical disorder; is a X-Linked Intellectual Developmental Disorders
